arthritis
Homo sapiens, Rat Genome Database disease ontology annotations

A bone inflammation disease that involves a response to irritation or injury, characterized by joint pain, swelling, stiffness located in joint.

Identifier: DOID:848
Synonyms: arthritides; inflammatory disorder of joint; polyarthritis
Parent terms: is a bone inflammation disease; is a arthropathy
Child terms with annotated genes: Blau syndrome (1); autoimmune interstitial lung, joint, and kidney disease (2); chondrocalcinosis (3); gout (26); rheumatic fever (26); ankylosing spondylitis (37); rheumatoid arthritis (491); septic arthritis (12); osteoarthritis (262); Spondylarthritis (12); Experimental Arthritis (238); Sacroiliitis (1); Autoinflammation with Arthritis and Dyskeratosis (1); psoriatic arthritis (27)
Further genes annotated only to more specific terms: 841
Evidence codes: EXP inferred from experiment; IAGP association of genotype and phenotype; IMP mutant phenotype; ISO sequence orthology

Genes annotated directly (36):
- FAS (Fas cell surface death receptor): IAGP from ClinVar PMID:18948840
- PSTPIP1 (proline-serine-threonine phosphatase interacting protein 1): IAGP from ClinVar PMID:28492532
- COPA (coat protein complex I subunit alpha): EXP from CTD PMID:25894502
- PARP1 (poly(ADP-ribose) polymerase 1): IAGP PMID:16461442
- DOCK8 (dedicator of cytokinesis 8): IAGP from ClinVar PMID:25167861
- HTRA1 (HtrA serine peptidase 1): IAGP from ClinVar PMID:25741868
- COL2A1 (collagen type II alpha 1 chain): EXP from CTD PMID:17299831
- SELE (selectin E): ISO PMID:16207337
- TGFBR2 (transforming growth factor beta receptor 2): IAGP from ClinVar PMID:25741868
- FCGR3A (Fc gamma receptor IIIa): IAGP PMID:19005160 | susceptibility, IAGP PMID:19026120
- IRF5 (interferon regulatory factor 5): ISO PMID:32743529
- SYK (spleen associated tyrosine kinase): EXP from CTD PMID:33782605; IAGP from ClinVar PMID:25741868
- COL4A1 (collagen type IV alpha 1 chain): IAGP from ClinVar PMID:25741868
- IFNGR1 (interferon gamma receptor 1): IAGP from ClinVar PMID:10192386
- ANKH (ANKH inorganic pyrophosphate transport regulator): ISO PMID:10894769
- EHMT1 (euchromatic histone lysine methyltransferase 1): IAGP from ClinVar PMID:25741868
- CD69 (CD69 molecule): EXP from CTD PMID:12882836
- NOD2 (nucleotide binding oligomerization domain containing 2): IAGP from ClinVar PMID:11385576; IAGP from ClinVar PMID:25741868
- CD40 (CD40 molecule): IAGP PMID:23256180
- ALPL (alkaline phosphatase, biomineralization associated): IAGP from ClinVar PMID:11745997
- NIPAL4 (NIPA like domain containing 4): IAGP from ClinVar PMID:25741868
- SCN5A (sodium voltage-gated channel alpha subunit 5): IAGP from ClinVar PMID:17905336
- DNASE1L3 (deoxyribonuclease 1L3): IAGP from ClinVar PMID:25741868
- GATA2 (GATA binding protein 2): IAGP from ClinVar PMID:25741868
- HLA-DQB1 (major histocompatibility complex, class II, DQ beta 1): IAGP PMID:20472930
- CRP (C-reactive protein): IAGP PMID:17596285
- CNR2 (cannabinoid receptor 2): ISO PMID:18075852
- TLR4 (toll like receptor 4): susceptibility, IAGP PMID:19395541
- IL23R (interleukin 23 receptor): susceptibility, IAGP PMID:19035472
- HP (haptoglobin): EXP from CTD PMID:16597321
- CUL9 (cullin 9): IAGP from ClinVar PMID:25741868
- UNC93B1 (unc-93B1 regulator of TLR signaling): IAGP from ClinVar PMID:38780621
- B2M (beta-2-microglobulin): IMP PMID:16575857
- HLA-DQA1 (major histocompatibility complex, class II, DQ alpha 1): IAGP PMID:20472930
- ZFP36 (ZFP36 zinc finger CCCH-type): EXP from CTD PMID:15944294
- GC (GC vitamin D binding protein): susceptibility, IAGP PMID:21844150

Genes annotated directly: IAGP from ClinVar (4):
- COL4A2 (collagen type IV alpha 2 chain)
- RELN (reelin)
- SLC34A3 (solute carrier family 34 member 3)
- UMOD (uromodulin)
